Myeloid cell surface antigen CD33 (CD33)
Therapeutic Target Database, successful target

Gene: CD33
Synonyms: Siglec-3; Sialic acid-binding Ig-like lectin 3; SIGLEC3; Gp67
Class: Immunoglobulin
Function: Preferentially recognizes and binds alpha-2,3- and more avidly alpha-2,6-linked sialic acid-bearing glycans. Upon engagement of ligands such as C1q or syalylated glycoproteins, two immunoreceptor tyrosine-based inhibitory motifs (ITIMs) located in CD33 cytoplasmic tail are phosphorylated by Src-like kinases such as LCK. These phosphorylations provide docking sites for the recruitment and activation of protein-tyrosine phosphatases PTPN6/SHP-1 and PTPN11/SHP-2. In turn, these phosphatases regulate downstream pathways through dephosphorylation of signaling molecules. One of the repressive effect of CD33 on monocyte activation requires phosphoinositide 3-kinase/PI3K. Sialic-acid-binding immunoglobulin-like lectin (Siglec) that plays a role in mediating cell-cell interactions and in maintaining immune cells in a resting state.

Drugs by highest clinical status
Approved: Gemtuzumab ozogamicin
Phase 3: Vadastuximab talirine (antagonist)
Phase 2: Actimab-A (inhibitor); BI-836858; Actimab-MDS
Phase 1/2: SGN-CD33A; CART33 cells (car-t-cell-therapy); CD33-specific gene-engineered T cells (car-t-cell-therapy); Anti-CD33 CAR-T cells (car-t-cell-therapy); HuM-195-Ac-225 (inhibitor); GTB-3550
Phase 1: HuM195/rGel; CD33-CAR-T Cell (car-t-cell-therapy); AMV564 (modulator); CART-33 cells (car-t-cell-therapy); Actimab-M (inhibitor); Allogeneic CART-33 (car-t-cell-therapy); AL003; JNJ-67571244; 225Ac-labelled aCD33; CLL1-CD33 cCART cell therapy; AMG 330; CD123-CD33 Ccar; AMG 673; GEM333
Discontinued in Phase 2: Lintuzumab
Discontinued in Phase 1/2: HuM-195-Bi-213 (inhibitor)
Discontinued in Phase 1: Oncolysin M (modulator)
Preclinical: CAR-T cells targeting CD33 (car-t-cell-therapy)
